Organism: Mus musculus
Source: DIANA-TarBase v9

Targets supported by HITS-CLIP (3):
Aars1, Exosc6, Fus

microRNA: mmu-miR-5119
